resistance to chemicals: increased (hexane)
Saccharomyces cerevisiae S288C, Saccharomyces Genome Database phenotype annotations

Parent terms: is a resistance to chemicals: increased

Genes whose perturbation gives this phenotype (1):
- YLR162W (uncharacterized protein): null, classical genetics PMID:27488408
